# L-serine:pyruvate transaminase activity

Organism: Drosophila melanogaster
Source: Gene Ontology annotations
Aspect: molecular function
Evidence codes: EXP inferred from experiment; IBA biological aspect of ancestor

Catalysis of the reaction: L-serine + pyruvate = 3-hydroxypyruvate + L-alanine.

Genes annotated directly (1):
- Agxt (Alanine-glyoxylate aminotransferase): enables, EXP PMID:12220660; IBA

Identifier: GO:0004760
Synonyms: L-serine-pyruvate transaminase activity; serine-pyruvate aminotransferase activity
Parent terms: is a L-alanine:oxo-acid transaminase activity
